Organism: Homo sapiens
Source: Harmonizome dataset DGIdb Drug Targets 2026
Set type: drug
Association: protein-drug associations by data aggregation and curation
Measurement: association by data aggregation

Genes (8):
SLC6A4, HTR1A, HTR4, DRD3, HRH1, HTR2A, DRD2, CYP3A4

Gene list: VILAZODONE HYDROCHLORIDE
Link: https://dgidb.org/results?searchType=drug&searchTerms=VILAZODONE HYDROCHLORIDE
